GMP salvage
Rattus norvegicus, Gene Ontology annotations

Any process which produces guanosine monophosphate from derivatives of it, without de novo synthesis.

Identifier: GO:0032263
Parent terms: is a GMP biosynthetic process; is a purine ribonucleotide salvage
Aspect: biological process
Evidence codes: IBA biological aspect of ancestor; IDA direct assay; ISO sequence orthology

Genes annotated directly (7):
- Ada (adenosine deaminase): involved in, ISO
- Adk (adenosine kinase): involved in, ISO
- Ampd1 (adenosine monophosphate deaminase 1): acts upstream of or within, ISO | involved in, ISO
- Ampd2 (adenosine monophosphate deaminase 2): acts upstream of or within, ISO
- Aprt (adenine phosphoribosyl transferase): involved in, ISO
- Gmps (guanosine monophosphate synthase): acts upstream of or within, IDA PMID:6180773 | involved in, IDA PMID:6180773
- Hprt1 (hypoxanthine phosphoribosyltransferase 1): acts upstream of or within, ISO | involved in, IBA; ISO
